microRNA set: LY6G6D
Species: Homo sapiens
Database: miEAA, miRTarBase mature

microRNAs (7):
hsa-miR-642b-5p, hsa-miR-204-5p, hsa-miR-211-5p, hsa-miR-5006-3p, hsa-miR-4755-5p, hsa-miR-623, hsa-miR-5088-3p
